microRNA set: short-chain fatty acid transport (GO:0015912)
Species: Homo sapiens
Database: miEAA, GO Annotations indirect mature

microRNAs (18):
- hsa-miR-6516-3p
- hsa-miR-6807-5p
- hsa-miR-155-5p
- hsa-miR-448
- hsa-miR-8485
- hsa-miR-3116
- hsa-miR-4529-5p
- hsa-miR-26b-5p
- hsa-miR-8064
- hsa-miR-6872-3p
- hsa-miR-661
- hsa-miR-7151-3p
- hsa-miR-4495
- hsa-miR-455-5p
- hsa-miR-335-5p
- hsa-miR-3187-3p
- hsa-miR-3190-5p
- hsa-miR-4438
